Relations of Homo sapiens CEND1 in MSigDB transcription factor motif sets, through Pathway Commons

CEND1 has its expression controlled by ATP12A; ESRRA; FOXF2; FOXJ2; GTF3A; ITGAL; TEAD1; TFAP2C; TFCP2.